Organism: Macaca mulatta
Source: Gene Ontology annotations
Aspect: biological process
Evidence codes: IEA electronic annotation

Genes annotated directly (3):
- AKT3 (AKT serine/threonine kinase 3): involved in, IEA
- EDN1 (endothelin 1): involved in, IEA
- MDK (midkine): involved in, IEA

GO term: positive regulation of artery morphogenesis
Any process that activates or increases the frequency, rate or extent of artery morphogenesis.
Identifier: GO:1905653
Synonyms: positive regulation of arterial morphogenesis; positive regulation of arteriogenesis; up regulation of arterial morphogenesis; up regulation of arteriogenesis; up regulation of artery morphogenesis; up-regulation of arterial morphogenesis
Parent terms: is a positive regulation of developmental process; is a regulation of artery morphogenesis
Regulates: positively regulates artery morphogenesis
